BODY FAT PERCENTAGE
Homo sapiens, Enrichr library GWAS Catalog 2025

Set type: genes mapped to variants associated with a trait
Resource: https://www.ebi.ac.uk/gwas

Genes (35):
- ANKS1B (ankyrin repeat and sterile alpha motif domain containing 1B)
- APOBR (apolipoprotein B receptor)
- APOC1 (apolipoprotein C1)
- APOE (apolipoprotein E)
- ATXN2L (ataxin 2 like)
- BMAL2 (basic helix-loop-helix ARNT like 2)
- COBLL1 (cordon-bleu WH2 repeat protein like 1)
- CRTC1 (CREB regulated transcription coactivator 1)
- DYM (dymeclin)
- ENAM (enamelin)
- FTO (FTO alpha-ketoglutarate dependent dioxygenase)
- GRB14 (growth factor receptor bound protein 14)
- IGF2BP1 (insulin like growth factor 2 mRNA binding protein 1)
- IRS1 (insulin receptor substrate 1)
- KCNS3 (potassium voltage-gated channel modifier subfamily S member 3)
- LMNB1 (lamin B1)
- LYPLAL1 (lysophospholipase like 1)
- MARCHF3 (membrane associated ring-CH-type finger 3)
- MC4R (melanocortin 4 receptor)
- PHF20L1 (PHD finger protein 20 like 1)
- PICK1 (protein interacting with PRKCA 1)
- PLA2G6 (phospholipase A2 group VI)
- SBK1 (SH3 domain binding kinase 1)
- SEC16B (SEC16 homolog B, endoplasmic reticulum export factor)
- SH2B1 (SH2B adaptor protein 1)
- SLC6A1 (solute carrier family 6 member 1)
- SPRY2 (sprouty RTK signaling antagonist 2)
- SRGAP3 (SLIT-ROBO Rho GTPase activating protein 3)
- SULT1A2 (sulfotransferase family 1A member 2)
- TMEM18 (transmembrane protein 18)
- TOMM40 (translocase of outer mitochondrial membrane 40)
- TRPC7 (transient receptor potential cation channel subfamily C member 7)
- TUFM (Tu translation elongation factor, mitochondrial)
- WDR41 (WD repeat domain 41)
- ZC3H3 (zinc finger CCCH-type containing 3)
